positive regulation of podosome assembly
Sus scrofa, Gene Ontology annotations

Any process that activates or increases the rate or extent of podosome assembly.

Identifier: GO:0071803
Synonyms: up regulation of podosome assembly; up-regulation of podosome assembly; upregulation of podosome assembly
Parent terms: is a positive regulation of protein-containing complex assembly; is a regulation of podosome assembly; is a positive regulation of plasma membrane bounded cell projection assembly
Regulates: positively regulates podosome assembly
Aspect: biological process
Evidence codes: IEA electronic annotation; ISS sequence or structural similarity

Genes annotated directly (4):
- IL5 (interleukin 5): involved in, IEA
- RHOA (ras homolog family member A): involved in, ISS
- TNF (tumor necrosis factor): involved in, IEA
- CSF2 (colony stimulating factor 2): involved in, IEA
